SCCPDH
Homo sapiens, miEAA, NPInter mature

microRNAs (53):
- hsa-miR-320a-3p
- hsa-miR-1253
- hsa-miR-519d-3p
- hsa-miR-20b-3p
- hsa-miR-320c
- hsa-miR-3174
- hsa-miR-1324
- hsa-miR-127-3p
- hsa-miR-199a-3p
- hsa-miR-374b-3p
- hsa-miR-526b-3p
- hsa-miR-889-3p
- hsa-miR-600
- hsa-miR-612
- hsa-miR-93-3p
- hsa-miR-3129-5p
- hsa-miR-1252-5p
- hsa-miR-519a-3p
- hsa-miR-607
- hsa-miR-130b-3p
- hsa-miR-320e
- hsa-miR-214-3p
- hsa-miR-3121-3p
- hsa-miR-33a-3p
- hsa-miR-146a-3p
- hsa-miR-3123
- hsa-miR-2053
- hsa-miR-4302
- hsa-miR-106b-3p
- hsa-miR-454-3p
- hsa-miR-519b-3p
- hsa-miR-199b-3p
- hsa-miR-449c-3p
- hsa-miR-519c-3p
- hsa-miR-32-3p
- hsa-miR-34b-3p
- hsa-miR-548t-5p
- hsa-miR-17-3p
- hsa-miR-320b
- hsa-miR-298
- hsa-miR-130a-3p
- hsa-miR-15b-5p
- hsa-miR-106a-3p
- hsa-miR-2115-3p
- hsa-miR-576-3p
- hsa-miR-320d
- hsa-miR-3190-5p
- hsa-miR-144-3p
- hsa-miR-143-3p
- hsa-miR-301b-3p
- hsa-miR-146b-3p
- hsa-miR-20a-3p
- hsa-miR-301a-3p
